PMC8200445-JCSM-12-629-s002.xlsx-RET Vs disuse-Unnamed 27 RET
Homo sapiens, Enrichr library Rummagene kinases

Study: PMC8200445
Set type: gene sets mined from supplementary tables of open-access papers
Resource: https://rummagene.com/

Genes (22):
- ACOT11 (acyl-CoA thioesterase 11)
- INPP5J (inositol polyphosphate-5-phosphatase J)
- ALDH6A1 (aldehyde dehydrogenase 6 family member A1)
- HSPB6 (heat shock protein family B (small) member 6)
- GSTO1 (glutathione S-transferase omega 1)
- ATP5F1C (ATP synthase F1 subunit gamma)
- PFKFB2 (6-phosphofructo-2-kinase/fructose-2,6-biphosphatase 2)
- BCAR3 (BCAR3 adaptor protein, NSP family member)
- MIPEP (mitochondrial intermediate peptidase)
- MYOZ2 (myozenin 2)
- PROX1 (prospero homeobox 1)
- ACADVL (acyl-CoA dehydrogenase very long chain)
- GCDH (glutaryl-CoA dehydrogenase)
- GNG5B (G protein subunit gamma 5B)
- GNG5 (G protein subunit gamma 5)
- ACSL1 (acyl-CoA synthetase long chain family member 1)
- RIPOR2 (RHO family interacting cell polarization regulator 2)
- LDHB (lactate dehydrogenase B)
- CKB (creatine kinase B)
- TST (thiosulfate sulfurtransferase)
- HSPD1 (heat shock protein family D (Hsp60) member 1)
- LPL (lipoprotein lipase)
